ncRNA processing (GO:0034470)
Drosophila melanogaster, FlyEnrichr library GO Biological Process 2018

Set type: genes annotated to a Gene Ontology biological process

Genes (55):
- CG10185 (uncharacterized protein)
- pasha (partner of drosha)
- CG1789 (uncharacterized protein)
- PheRS-m (Phenylalanyl-tRNA synthetase, mitochondrial)
- IntS2 (Integrator 2)
- Nop60B (Nucleolar protein at 60B)
- IntS8 (Integrator 8)
- IntS3 (Integrator 3)
- RpLP0-like (Ribosomal protein LP0-like)
- Dcr-2 (Dicer-2)
- Adat1 (Adenosine deaminase, tRNA-specific 1)
- Rpp21 (Ribonuclease P/MRP subunit p21)
- dbe (dribble)
- l(3)07882 (lethal (3) 07882)
- IntS6 (Integrator 6)
- CG9107 (uncharacterized protein)
- IntS4 (Integrator 4)
- Dis3l2 (Dis3 like 3'-5' exoribonuclease 2)
- CG9799 (uncharacterized protein)
- Cbp80 (cap binding protein 80)
- CG7907 (uncharacterized protein)
- IntS1 (Integrator 1)
- LTV1 (LTV1 ribosome biogenesis factor)
- Cbp20 (cap binding protein 20)
- Tailor (tailor)
- drosha (drosha)
- Ars2 (Arsenic resistance protein 2)
- Rpp30 (RNaseP protein p30)
- CG4866 (uncharacterized protein)
- IntS11 (Integrator 11)
- defl (deflated)
- CG4022 (uncharacterized protein)
- CG8414 (uncharacterized protein)
- bys (by S6)
- Pop1 (POP1 ribonuclease P/MRP subunit)
- CG6712 (uncharacterized protein)
- nop5 (nop5)
- RpS7 (Ribosomal protein S7)
- THG (tRNA-histidine guanylyltransferase)
- Dcr-1 (Dicer-1)
- Pop4 (POP4 ribonuclease P/MRP subunit)
- IntS12 (Integrator 12)
- mRpL44 (mitochondrial ribosomal protein L44)
- IntS10 (Integrator 10)
- CG13185 (uncharacterized protein)
- Rpp20 (Ribonuclease P protein subunit p20)
- Mat89Ba (Maternal transcript 89Ba)
- IntS9 (Integrator 9)
- Dis3 (Dis3)
- loqs (loquacious)
- CG1542 (uncharacterized protein)
- CG11920 (uncharacterized protein)
- Pop5 (POP5 ribonuclease P/MRP subunit)
- wcd (wicked)
- Nnp-1 (Nnp-1)
